Organism: Mus musculus
Source: CellMarker 2.0
Tissue: Hippocampus
Condition: normal

Marker genes (4):
- Slc17a7 (solute carrier family 17 (sodium-dependent inorganic phosphate cotransporter), member 7): experiment (PMID 33288904)
- Hpca (hippocalcin): experiment (PMID 33288904)
- Ocaid2: experiment (PMID 33288904)
- Atp2b1 (ATPase, Ca++ transporting, plasma membrane 1): experiment (PMID 33288904)

Cell type: Hippocampal CA1 cell, Hippocampus
Papers: Highly sensitive spatial transcriptomics at near-cellular resolution with Slide-seqV2. Nature biotechnology 2020 (PMID 33288904)
